positive regulation of mitotic cell cycle spindle assembly checkpoint
Gallus gallus, Gene Ontology annotations

Any process that increases the rate, frequency, or extent of the mitotic cell cycle spindle assembly checkpoint, a cell cycle checkpoint that delays the metaphase/anaphase transition of a mitotic nuclear division until the spindle is correctly assembled and chromosomes are attached to the spindle.

Identifier: GO:0090267
Parent terms: is a positive regulation of cell cycle process; is a positive regulation of spindle checkpoint; is a regulation of mitotic cell cycle spindle assembly checkpoint
Regulates: positively regulates mitotic spindle assembly checkpoint signaling
Aspect: biological process
Evidence codes: IEA electronic annotation; ISS sequence or structural similarity

Genes annotated directly (1):
- NDC80 (NDC80, kinetochore complex component): involved in, ISS; IEA

Genes annotated directly: involved in, IEA (5):
- TPR (translocated promoter region, nuclear basket protein)
- GEN1 (GEN1, Holliday junction 5' flap endonuclease)
- XRCC3 (X-ray repair cross complementing 3)
- MAD2L1 (mitotic arrest deficient 2 like 1)
- DYNC1LI1 (dynein cytoplasmic 1 light intermediate chain 1)
